# decreased length of trunk

Organism: Xenopus laevis
Source: Xenbase phenotype annotations

Decreased length or shortening of the trunk.

Genes whose perturbation gives this phenotype (8):
- otx2.L (orthodenticle homeobox 2 L homeolog): mRNA injection PMID:16169711
- otx2.S (orthodenticle homeobox 2 S homeolog): mRNA injection PMID:16169711
- rab7a.L (RAB7A, member RAS oncogene family L homeolog): morpholino injection PMID:34096568
- raf1.L (Raf-1 proto-oncogene, serine/threonine kinase L homeolog): mRNA injection PMID:37066513
- raf1.S (Raf-1 proto-oncogene, serine/threonine kinase S homeolog): mRNA injection PMID:37066513
- tbx20.L (T-box 20 L homeolog): mRNA injection PMID:14550786
- zc4h2.L (zinc finger, C4H2 domain containing L homeolog): morpholino injection PMID:28814648
- zc4h2.S (zinc finger, C4H2 domain containing S homeolog): morpholino injection PMID:28814648

Identifier: XPO:0103579
Synonyms: short trunk
